Organism: Homo sapiens
Source: singleCellBase
Tissue: Spleen

Markers, PMID 31892341 (2):
CLEC4C, IL3RA

Markers, PMID 32406872 (2):
- CLEC4C (C-type lectin domain family 4 member C)
- TCF4 (transcription factor 4)

Cell type: Plasmacytoid dentritic cells, Spleen
Papers: scRNA-seq assessment of the Human lung, spleen, and esophagus tissue stability after cold preservation | Identification of pathogenic TRAIL-expressing innate immune cells during HIV-1 infection in Humanized Mouse by scRNA-Seq
